abnormal leukocyte cell number
Mus musculus (genes given as human orthologs), Harmonizome dataset MPO Gene-Phenotype Associations

any anomaly in the number of nucleated cells of the myeloid or lymphoid lineages, found in blood or other tissue (Mammalian Phenotype Ontology, MP_0000217)

Link: http://www.informatics.jax.org/searches/Phat.cgi?id=MP:0000217
Set type: phenotype
Association: gene-phenotype associations from phenotyping studies of knockout mice
Measurement: association by various assays depending on phenotype

Genes (1092):
RELA, FSHR, IL22, MYT1L, CCL19, SLC29A3, HCLS1, ST6GAL1, ITGB3, POSTN, PRPSAP2, CD7, ZC3H12D, RFX5, NFE2, CTSV, ADA, ARID4A, LTA, B9D1, LTBR, HCST, SLC39A3, PYCARD, PGM3,
ARHGEF6, CYP27B1, RAG1, CD70, ALOX15, HLA-A, MIR150, MCL1, MGAT4B, GPRC5C, CD72, ABCG5, SIGLEC1, PTGS2, KIAA1549L, CCL5, STAT3, GHRHR, RAF1, ACVR2A, LYN, LIG4, RALB, PIK3CD, DGKZ,
IL2RB, PTPN6, ITGAM, TAPBP, RIOX2, CCR10, ICOS, TLR7, LRRK1, PROX1, PARP14, NKX2-3, CLEC10A, C4A, DOCK2, PRDX1, SCMH1, SNAI2, NEDD9, IL4R, HBP1, AFF1, INPP5D, TGFB1, CIITA,
EBF1, GATA3, VPREB1, NIPAL3, ANK1, TCF4, KIFAP3, RASGRP3, BMAL1, EWSR1, RHBDF2, PAX1, GSTZ1, JAM3, KLHDC2, CCDC171, RAD50, GIMAP1-GIMAP5, TMC6, SIRT6, E2F1, HSD17B11, CXCL16, STK4, CDKN1A,
SEPTIN8, C3AR1, RBP1, CD48, TAP1, MARK2, TOB2, SAMD9L, SYK, IL21R, PREX1, ST8SIA1, LCK, TICAM1, LGMN, TCF3, IL15RA, MS4A1, LITAF, TLR8, MTUS1, BAD, HTRA2, ITGAL, ZBTB16,
CDKN2A, XCL1, MERTK, RRAS2, BCL10, TCF7, MAVS, FLT3LG, CMKLR1, ARHGEF4, NPY2R, PSMB10, SSBP2, S1PR5, TOX, CCR7, GSN, LAIR1, FOXO3, RRAS, TSHR, HLA-DQB1, MRPL54, TOM1L2, PLA2G2D,
RPA1, POLM, SERPINB1, IL33, H2AX, E2F4, DKC1, FUS, DLL1, MIR210, PTPN13, BACH2, JAK2, CTSE, GRHL3, RPL27A, SMARCAL1, KDM4C, CXCR4, IFNAR2, SIT1, LUM, CDS2, CXCR2, PLEKHM2,
ASL, URI1, PDCD1, EGFR, PTPN2, SPTA1, CREBBP, REG3G, CHRNA7, TRDMT1, TSPAN33, ZDHHC13, PCGF2, PIK3C2A, SMC3, TXNIP, PSME3, LAMA2, CASP3, SHCBP1, GNRH1, BAX, SIRT2, CELSR1, ETS1,
IL17C, MDK, TREM1, COL10A1, MCF2L, WNT1, SH3BP2, TWSG1, NOS2, SPNS2, KMT2E, PLA2G15, IL36RN, ITGA4, TNFAIP3, TRAF1, FARSA, SERPINB2, KAZN, CCR4, IFNE, IRF4, CDKN2C, ITGA6, NCKAP1L,
S1PR2, MED18, CD27, SETDB1, SAMSN1, CD300A, TNFSF15, KLF3, FASTK, CD34, FOXQ1, MAP4K5, SACK1G, CXCL12, PIGR, LSP1, IKZF1, PEX3, CCR2, MYO9B, IL27RA, NFIL3, F3, MSX2, ZBTB1,
S1PR1, IGLL1, LIF, SOS1, BCL2, JCHAIN, TIMP2, IL13RA1, RUVBL2, HAVCR1, NLRC5, MTOR, ARHGDIB, CEBPB, AIM2, ABCC10, CORO1A, PRKCH, KERA, CD22, SLX4, PPP3CB, SELL, DUSP10, TNFSF12,
MPZL2, SIGLEC8, DMTF1, GJD4, NPC2, LIMK2, FAS, NUP98, CPA3, FOSL2, LAT2, ADGRE5, HRG, KDM5A, FBN1, EPAS1, IL15, PIK3CG, MMP12, MFAP2, ADIPOQ, TRAF3IP3, CD5L, RAC2, ARHGEF5,
WDR1, MYB, AIRE, IFNGR1, FGG, CARD11, TNFRSF13B, CLEC4E, IL23A, TNFRSF10A, IL18, PIK3AP1, HP1BP3, NHEJ1, XRCC5, GPER1, MECOM, ACP2, IDE, KLF15, MXD1, SH2D3C, PPIA, CD28, THBS1,
OTUB2, NQO2, GAB2, TANK, ICAM1, ATP6V0A1, BANK1, POLB, ATF2, DEF6, IL2RA, SIRPA, HRH1, ITK, TNFSF14, ZAP70, PDLIM7, HLA-G, IFNAR1, PCLAF, PLEKHG1, CCL3L3, CXCL10, CX3CR1, ITGB2,
CTSD, PBX1, TOMM5, TRAF3IP2, CRLF2, STAT5B, EPS15, IKZF3, TMEM64, CDH17, TNFRSF17, CCL13, APEX2, PRDM1, IL1R1, POU2AF1, SGPL1, SIN3B, TNFRSF13C, LEP, MIR122, ARID5B, DGKA, GFI1, SPI1,
GPR55, FZD9, SGO1, MTSS1, NPM1, GCNT4, CLCN7, RELB, FOXP1, PTCH2, CYP19A1, SETD5, GPR15, MYD88, TGM2, LAG3, TTC7A, PLA2G10, LYL1, KDELR1, TET1, SYTL1, CACYBP, NCAPH2, IL2RG,
SEMA4D, TPP2, CTCF, DCBLD2, SPHK2, XBP1, AR, EEF1A2, PRKCQ, CYBC1, NOTCH1, CDK6, NDFIP1, MPZ, ABRAXAS2, KITLG, CBL, CSF1, CD320, IL6, CD3E, GNMT, SRGN, CD1D, SERPINI2,
EBI3, GPR183, WTAP, ARID3A, HLA-DMA, PIK3R1, CD40LG, AKAP9, STAT5A, GATA1, MCM4, BHLHE41, RARRES2, SMAP1, CD74, PARL, FUT4, SUCO, RBBP7, GNPTAB, TRPV5, ZP1, ATP7B, DNMT3B, TMEM98,
HIRA, DIDO1, NR1D2, MC4R, NBN, ID2, CSF1R, SH2D1A, CLEC4G, ZNF175, RASGRP1, CD81, NCR1, IGHM, SETMAR, FOXP3, RAG2, EIF2B5, XRCC6, MIR181D, IFI44, MAEA, HIVEP3, NOD2, PRDM16,
IFITM1, PSMB11, BCL6B, BCLAF1, IL21, IGHG1, CD69, LIFR, GGT1, MITF, PITPNM1, CAMP, FCGR2A, ZEB1, ENTPD7, MINDY1, SHARPIN, TSC22D3, TAL1, PFDN1, GADD45A, CLEC2D, CD79A, SH2B2, IL6ST,
ELK4, CTLA4, IGKC, VAV1, ATG16L2, SFTPD, NLRP12, DCK, PTTG1, CSF3, CD79B, THRA, IL13, PTN, SAP130, IFNB1, PRKCD, KMT2A, ATP11C, ABL1, THRB, HLA-DOA, PRMT3, JAK3, CTSG,
ERG, PSMB9, CX3CL1, WDTC1, IGHD, LEPR, SCARF1, MMP2, SFN, TP53BP1, PHYKPL, IFNG, KISS1R, APC, FCER1A, TRIB2, CCR3, EOMES, RIPK1, TBATA, SP3, CHST1, GALC, GCNT2, NLRP3,
IRS1, PDCD1LG2, WHRN, SUZ12, SIRT7, DLK1, ZC3HC1, RIC1, CD3D, DSG3, SIRT1, BCL2L11, NOTCH2, SPPL2A, RUNX1, GFUS, MIER1, BMF, BATF3, TNFSF11, INPP4B, FLI1, CSF2RB, FOXN1, SELP,
WWOX, ARL4D, TIPE2, AKAP13, KLRK1, VCP, CDH5, VTCN1, STX11, LGALS9B, PARVB, CARMIL2, RGS3, AMPD3, TMUB1, BGLAP, ADGRF5, LBR, GIT2, KPTN, POU2F2, PATZ1, P2RX7, BCL6, FYB1,
SQSTM1, HCK, IL7R, SPHK1, ALG13, JAG2, RASSF5, LECT2, ZFPM1, TRAF6, TNFSF13, PRSS50, USP25, TNFRSF21, STK17B, BUB1, CCR6, ACSL3, IL17RB, IL9R, CD8A, LCP2, RGS13, E2F2, ATM,
ADGRE1, MUC2, CD84, GCNT1, ITGB5, BCL2L1, AKR1A1, IAPP, HR, IL5, STAT1, CDK5RAP2, TLR5, FADS1, HPRT1, NCOA3, NF1, IL20RB, MRAS, TNFRSF8, IL17A, VDR, RHOH, C5AR1, CADM1,
GRAP, CD8B, MPL, POU1F1, PKNOX1, AGER, PLAT, MALT1, ZBTB46, MTARC2, BAG3, IL4, GPSM3, DNASE1L2, VAV2, VEGFA, BIRC2, ITGAE, NLRC3, RNASE10, PAG1, MAML1, FES, HMOX1, EGR1,
NFKBIB, FLT3, LTB, TGFBI, NFATC2IP, TCIRG1, ZFP36L2, RNF168, CD101, GABPA, PTPN22, BBS5, G6PC3, SUMF1, MAPK14, SELPLG, VHL, CEBPA, LDLR, HNRNPLL, MYSM1, UBE2B, SIAE, MAN2A1, RHBDD3,
STEAP4, SPP1, SLC19A1, SLCO1A2, RGS10, SIGLEC10, SRSF4, SPINK5, MPG, MR1, TBX21, SFRP1, C3, NFATC1, PLCL2, BTK, LTB4R, HAX1, PNP, CXCR5, CD86, ANPEP, MMP9, ELF4, CCR1,
OED, CBFA2T3, PPM1D, IMPDH2, PLSCR1, FBLIM1, AICDA, EPM2A, RC3H1, KRAS, MYO1G, EDC4, CYTIP, ID1, CTSK, SERPINE1, CSF3R, CNN2, SH2B3, PLA2G6, APOE, RIGI, TCF12, PI16, OTUD7B,
ASXL1, FARP2, NLRP6, WAS, CD3G, MGAT2, RPL22, NFATC2, CYLD, RAB27A, CYCS, HIVEP2, TAP2, ESR1, MCPH1, XPA, MPO, LGALS3, CHRNA9, CERK, NRAS, CACNB4, NCOR2, SPRED1, IL2,
CCBE1, TACC3, PRKCZ, TNFSF13B, FCMR, CHD2, ADCYAP1, BCL11A, MIF, CYP1A1, MAPK3, PTPN11, SGMS1, RASSF2, IFT20, IL10RB, TDP2, WNT4, CCL25, GPR83, MFAP5, NFKB1, ITGB7, TLX1, HTR3A,
FLNA, HLA-DQA1, ZBTB7A, LILRB4, MSH2, PILRA, CD36, PLAU, MMP19, CRIP3, IRF8, IGLC1, ZFP36, NEDD4, NFKB2, CD44, ELMO1, FBXO7, NPC1, NBEAL2, HSPG2, TRBV14, MDM4, SEMA5B, UNC13D,
DCLRE1C, BBC3, FASLG, SELE, B3GNT5, TNFRSF25, SMPD1, KDM8, ESRRA, KL, IL5RA, SLC35C1, NAMPT, DCC, BCL3, ANKRD11, DOK3, MEFV, DOCK8, GPR68, BIRC3, RASA3, STAT2, TIMP1, NDST2,
MAP3K14, IL36R, PRKCB, DNTT, UNC93B1, MRC1, GSX1, STAT6, GRAP2, CLCA1, NQO1, MYC, CUX1, NLK, MYBL1, PRF1, MDM2, REL, TUSC2, PLCG2, AP1G1, TMEM127, CD40, LRP5, KCNJ12,
GIMAP6, CHST3, CR2, SASH3, FGFR3, ARHGDIA, SOCS3, KAT6A, RABGEF1, ACKR4, ADGRB1, PRKDC, CDKN1B, PAX5, LYST, KLF13, FNIP1, LMO2, ARHGAP15, EN1, USP42, FOS, TRIB1, MADCAM1, IRF1,
ZNF318, CHD7, ZNF205, ADRM1, IRF2, POMT1, ZC3H12A, PEDS1, TNFRSF11B, C1orf198, IL10, VCAM1, PCSK1, AGR2, ABCG1, CD83, CD19, INS, ELMOD1, PTRH2, SPARC, CISH, WIPF1, ESR2, CCR9,
VCF1, NEDD4L, MARCHF1, PTPRC, DUSP1, KLHL6, CHRNB2, TRAF3, CPAP, P2RX5, LRMDA, IL25, PTH, PKN1, FCGR2B, CD4, DIAPH1, LRFN2, DKK3, SLC37A4, TP53, USP21, B3GNT6, MTHFD1, ITPKB,
ID3, SOX4, RNF8, ITFG2, SLC4A4, TIMD4, CDKN2B, NOTCH3, NR3C1, HMGN5, GAPT, TNFRSF11A, ING1, GSE1, SOCS1, MIR223, MYL12A, CAMK4, COMMD3-BMI1, RORC, ABCB1, HELLS, ARHGEF1, IER3, CNOT3,
PTHLH, BAG1, TRAF2, BCR, IL33R, CXCL6, WDR37, ITGAD, PTPRJ, IKBKG, DDX27, IL17F, DKK2, BHLHE40, RUNX2, NFKBID, SCTR, CCL11, NFE2L2, CD247, GALNT1, PAWR, SETD1A, GPC2, THEMIS,
TNF, ZNF335, ACKR3, GALR2, LDHA, TNIP1, MAPKAPK2, ST3GAL4, CD47, PPP5C, ZBTB7B, LNX1, FOXP2, EP300, PML, PLCD1, TESPA1, CD200, TYROBP, ENTPD1, ALPL, B4GALT1, CEBPE, TET2, SMS,
HDC, CBFB, MSI2, LILRB3, ARID5A, SORBS1, LCN2, CCND3, GON4L, IDO1, AVPR1A, CXCL14, DTX1, CHI3L1, XPNPEP1, PTGDR2, RGS1, PTCRA, BST1, TIMMDC1, FYN, BATF, BCL11B, TBXT, ST14,
CCNB2, PLAC8, KMT5B, NDST3, ACE, IL17RA, TLR2, DAPP1, SATB1, NPY1R, LAT, FGF23, SMAD3, JAK1, BRAF, PITX3, B2M, CLDN18, MIR155, DUSP4, GCLC, SOX13, GNAI2, NFKBIA, KIT,
RGS5, ASNS, CTNNB1, IRAK3, SIPA1, CLK1, TBK1, CD274, CD5, CARTPT, BLNK, CRTAM, IL7, FHIT, FFAR2, USP18, CCR5
